Organism: Homo sapiens
Source: Harmonizome dataset Rummagene Transcription Factor Associations 2026
Set type: transcription factor
Association: gene-transcription factor associations from automated text-mining of biomedical literature
Measurement: association by text-mining

Genes (48):
CSKMT, EEF1AKMT2, ETFBKMT, MEF2C, MEF2D, MEFV, MEGF10, MEGF11, MEGF6, MEGF8, MEGF9, MEI1, MEI4, MEIG1, MEIKIN, MEIOB, MEIS1, MEIS2, MEIS3, MELK, MEMO1, MEN1, MEOX1, MEOX2, MEP1A,
MEP1B, MEPCE, MEPE, MERTK, MESD, MESP1, MESP2, MEST, MET, METAP1, METAP1D, METAP2, METRN, METRNL, METTL1, METTL13, METTL14, METTL15, METTL16, METTL17, METTL18, NTMT2, TLNRD1

Set: PMC11328671-jitc-12-4-s003.pdf-229-MEF2BNB-MEF2B_MEF2B
Study: PMC11328671
